Organism: Homo sapiens
Source: Gene Ontology annotations
Aspect: cellular component
Evidence codes: IPI physical interaction; NAS non-traceable author statement

Genes annotated directly (9):
- LAMA1 (laminin subunit alpha 1): part of, NAS PMID:3109910
- LAMA2 (laminin subunit alpha 2): part of, NAS PMID:3109910
- LAMB1 (laminin subunit beta 1): part of, NAS PMID:3109910
- LAMB2 (laminin subunit beta 2): part of, NAS PMID:3109910
- LAMC1 (laminin subunit gamma 1): part of, NAS PMID:3109910
- NID1 (nidogen 1): part of, NAS PMID:3109910
- PLAU (plasminogen activator, urokinase): part of, IPI PMID:24465541
- PLAUR (plasminogen activator, urokinase receptor): part of, IPI PMID:24465541
- VTN (vitronectin): part of, IPI PMID:24465541

Further genes annotated to more specific terms (10):
- COL17A1 (collagen type XVII alpha 1 chain)
- EMILIN1 (elastin microfibril interfacer 1)
- EMILIN2 (elastin microfibril interfacer 2)
- EMILIN3 (elastin microfibril interfacer 3)
- MMRN1 (multimerin 1)
- MMRN2 (multimerin 2)
- TNC (tenascin C)
- TNN (tenascin N)
- TNR (tenascin R)
- TNXB (tenascin XB)

GO term: protein complex involved in cell-matrix adhesion
Any protein complex that is capable of carrying out some part of the process of cell-matrix adhesion.
Identifier: GO:0098637
Parent terms: is a protein complex involved in cell adhesion
Child terms with annotated genes: collagen type XVII trimer (1); tenascin complex (4); EMILIN complex (3); multimerin complex (2)
